Set: ZNF318
Species: Homo sapiens
Database: Harmonizome dataset Pathway Commons Protein-Protein Interactions
Description: zinc finger protein 318.  (NCBI Entrez Gene Database, 24149)
Link: http://www.ncbi.nlm.nih.gov/gene/24149
Set type: interacting protein
Association: protein-protein associations from low-throughput or high-throughput protein-protein interaction data
Measurement: association by data aggregation

Genes (24):
- AMER1 (APC membrane recruitment protein 1)
- APC (APC regulator of Wnt signaling pathway)
- AR (androgen receptor)
- AXIN1 (axin 1)
- CSNK1A1 (casein kinase 1 alpha 1)
- CSNK1E (casein kinase 1 epsilon)
- CTNNB1 (catenin beta 1)
- DLG1 (discs large MAGUK scaffold protein 1)
- HDAC2 (histone deacetylase 2)
- HNF4A (hepatocyte nuclear factor 4 alpha)
- ISG15 (ISG15 ubiquitin like modifier)
- MDM2 (MDM2 proto-oncogene)
- MMS19 (MMS19 cytosolic iron-sulfur assembly component)
- PHF6 (PHD finger protein 6)
- PPP1CC (protein phosphatase 1 catalytic subunit gamma)
- PPP2CA (protein phosphatase 2 catalytic subunit alpha)
- PSMD2 (proteasome 26S subunit ubiquitin receptor, non-ATPase 2)
- PSMD6 (proteasome 26S subunit, non-ATPase 6)
- RANBP2 (RAN binding protein 2)
- SIRT7 (sirtuin 7)
- SUMO2 (small ubiquitin like modifier 2)
- UBC (ubiquitin C)
- USP9X (ubiquitin specific peptidase 9 X-linked)
- YTHDC2 (YTH N6-methyladenosine RNA binding protein C2)
